Organism: Homo sapiens
Source: Enrichr library Rummagene transcription factors
Set type: gene sets mined from supplementary tables of open-access papers
Resource: https://rummagene.com/

Genes (10):
- GPR156 (G protein-coupled receptor 156)
- ATP2B3 (ATPase plasma membrane Ca2+ transporting 3)
- MYH11 (myosin heavy chain 11)
- RAF1 (Raf-1 proto-oncogene, serine/threonine kinase)
- GNAI3 (G protein subunit alpha i3)
- HRH1 (histamine receptor H1)
- PRKCA (protein kinase C alpha)
- SLC8A1 (solute carrier family 8 member A1)
- GSK3B (glycogen synthase kinase 3 beta)
- PRKCB (protein kinase C beta)

Set: PMC3102637-1471-2105-12-99-S2.XLSX-11 Sigpathways In AA P 0 001-Unnamed 56 TEAD1
Study: PMC3102637
